# PMC4443744 F2

Organism: Homo sapiens
Source: Enrichr library PFOCR Pathways 2023
Set type: genes read from a pathway figure of a published paper
Resource: https://pfocr.wikipathways.org/

Genes (11):
- FH (fumarate hydratase)
- CR1 (complement C3b/C4b receptor 1 (Knops blood group))
- IL33 (interleukin 33)
- IL27 (interleukin 27)
- IL37 (interleukin 37)
- CD86 (CD86 molecule)
- GAPDH (glyceraldehyde-3-phosphate dehydrogenase)
- CTSL (cathepsin L)
- GAPDH-PS15
- MTOR (mechanistic target of rapamycin kinase)
- FLNB (filamin B)

Study: PMC4443744
